cellular response to misfolded protein
Aspergillus nidulans FGSC A4, Gene Ontology annotations

Any process that results in a change in state or activity of a cell (in terms of movement, secretion, enzyme production, gene expression, etc.) as a result of a misfolded protein stimulus.

Identifier: GO:0071218
Parent terms: is a cellular response to topologically incorrect protein; is a response to misfolded protein
Child terms with annotated genes: cytoplasm protein quality control by the ubiquitin-proteasome system (3); nuclear protein quality control by the ubiquitin-proteasome system (5)
Aspect: biological process
Evidence codes: IBA biological aspect of ancestor

Genes annotated directly (2):
- ANIA_04441 (uncharacterized protein): involved in, IBA
- ANIA_05906 (putative U-box domain protein): involved in, IBA

Further genes annotated to more specific terms (8):
ANIA_00927, ANIA_02238, ANIA_08258, ANIA_10874, cdc48, fes1, npl4, sts1
